Gene set: Pancreas-L1-cycling
Species: Homo sapiens
Database: Enrichr library Azimuth 2023
Set type: marker genes of a cell type
Resource: https://azimuth.hubmapconsortium.org/

Genes (9):
BIRC5, CCNB2, CDC20, CDCA3, CDK1, CDKN3, MKI67, PBK, TOP2A
